Organism: Homo sapiens
Source: Human Phenotype Ontology gene annotations

Genes with this phenotype in their diseases (1):
- POLA1 (DNA polymerase alpha 1, catalytic subunit): X-linked reticulate pigmentary disorder (OMIM:301220)

Phenotype: Reduced circulating interferon gamma concentration
A reduction in the concentration of interferon gamma measured in the blood circulation.
Identifier: HP:0033253
Synonyms: Reduced circulating interferon gamma
Parent terms: is a Abnormal circulating interferon-gamma concentration
